GOMF_PHOSPHATIDYLINOSITOL_PHOSPHATE_4_PHOSPHATASE_ACTIVITY
Mus musculus, MSigDB 2026.2.Mm, GO molecular function

phosphatidylinositol phosphate 4-phosphatase activity

Exact source: GO:0034596

Members (9):
- Fig4 (FIG4 phosphoinositide 5-phosphatase)
- Inpp4a (inositol polyphosphate-4-phosphatase, type I)
- Inpp4b (inositol polyphosphate-4-phosphatase, type II)
- Inpp5f (inositol polyphosphate-5-phosphatase F)
- Pip4p1 (phosphatidylinositol-4,5-bisphosphate 4-phosphatase 1)
- Pip4p2 (phosphatidylinositol-4,5-bisphosphate 4-phosphatase 2)
- Sacm1l (SAC1 suppressor of actin mutations 1-like (yeast))
- Synj1 (synaptojanin 1)
- Synj2 (synaptojanin 2)
